Organism: Rattus norvegicus
Source: Alliance of Genome Resources disease annotations
Evidence codes: IEA electronic annotation

Associated genes (1):
- Hhat (hedgehog acyltransferase): implicated via orthology, IEA based on HHAT (Hsa), Hhat (Mmu)

Disease: chondrodysplasia-pseudohermaphroditism syndrome
A syndrome characterized by the clinical features of 46,XY complete gonadal dysgenesis in association with severe dwarfism with generalized chondrodysplasia.
Identifier: DOID:0060644
Synonyms: chondrodysplasia-disorder of sex development syndrome; chondrodysplasia pseudohermaphrodism syndrome; HHAT-RELATED CONDITION; Nivelon-Nivelon-Mabille syndrome; NNMS; pseudohermaphrodism and chondrodysplasia
Parent terms: is a syndrome; is a osteochondrodysplasia; is a 46, XY Disorders of Sex Development
